RCOR3 (Homo sapiens): relations recorded in curated interaction databases

RCOR3 interacts with ABI1 (IntAct/BioGRID) [PMID 32296183]; ALG13 (BioGRID) [PMID 29395067]; ANKRD11 (IntAct/BioGRID) [PMID 32296183]; APP (BioGRID) [PMID 21832049]; AR (IntAct/BioGRID) [PMID 33640491]; ARRDC1 (IntAct/BioGRID) [PMID 26186194, 28514442, 33961781]; ATP11A (BioGRID) [PMID 33961781]; ATP5PB (IntAct/BioGRID) [PMID 26186194, 28514442, 33961781]; BORCS6 (IntAct/BioGRID) [PMID 32296183]; BTN2A1 (HPRD) [PMID 16189514]; CBFA2T3 (BioGRID) [PMID 26593974]; CBX1 (IntAct/BioGRID) [PMID 26496610]; CBY2 (IntAct/BioGRID) [PMID 32296183]; CCDC102B (IntAct/BioGRID) [PMID 25416956]; CCDC106 (IntAct/BioGRID) [PMID 32296183]; CCHCR1 (IntAct/BioGRID) [PMID 32296183]; CDR2 (IntAct/BioGRID) [PMID 25416956]; CEP19 (IntAct/BioGRID) [PMID 26638075]; CEP55 (IntAct/BioGRID) [PMID 25416956]; CEP63 (IntAct/BioGRID) [PMID 32296183]; CEP70 (IntAct/BioGRID/HPRD) [PMID 16189514]; CRYAA (BioGRID) [PMID 33961781]; CTBP1 (IntAct/BioGRID) [PMID 26186194, 28514442, 31041561, 33961781]; DCAF12L2 (IntAct/BioGRID) [PMID 28514442, 33961781]; DOK4 (IntAct/BioGRID) [PMID 26186194, 28514442, 33961781].
RCOR3 interacts with DYNLL1 (IntAct/BioGRID) [PMID 20360068, 33961781, 35271311]; DYNLL2 (BioGRID) [PMID 33961781]; ECE2 (IntAct/BioGRID) [PMID 26186194, 28514442, 33961781]; EEF1AKMT4 (BioGRID) [PMID 26186194, 28514442, 33961781]; EEF1AKMT4-ECE2 (BioGRID) [PMID 26186194, 28514442, 33961781]; EFHC2 (IntAct/BioGRID) [PMID 32296183]; EHMT1 (BioGRID) [PMID 35831314]; EHMT2 (BioGRID) [PMID 35831314]; ELAVL1 (BioGRID) [PMID 19322201]; EZH2 (BioGRID) [PMID 27634302]; FAM110D (BioGRID) [PMID 33961781]; FAM81A (IntAct/BioGRID) [PMID 32296183]; FGF1 (BioGRID) [PMID 26186194, 33961781]; FGFR3 (IntAct) [PMID 32814053]; FHL2 (BioGRID) [PMID 33961781]; FOXA1 (BioGRID) [PMID 27926873]; FOXI1 (IntAct/BioGRID) [PMID 35140242]; FOXL1 (IntAct/BioGRID) [PMID 35140242]; FOXQ1 (IntAct/BioGRID) [PMID 35140242]; FSD2 (IntAct/BioGRID) [PMID 32296183]; GATA1 (IntAct/BioGRID) [PMID 35140242]; GATA2 (IntAct/BioGRID) [PMID 35140242]; GATA3 (IntAct/BioGRID) [PMID 35140242]; GCM1 (IntAct/BioGRID) [PMID 35140242]; GKAP1 (IntAct/BioGRID) [PMID 32296183].
RCOR3 interacts with GLRX3 (IntAct/BioGRID) [PMID 32296183]; GOLGA2 (IntAct/BioGRID) [PMID 25416956, 32296183]; GPRASP3 (IntAct/BioGRID) [PMID 32296183]; GRIPAP1 (IntAct/BioGRID) [PMID 32296183]; GSE1 (IntAct/BioGRID) [PMID 16189514, 19060904, 25416956, 29892012, 32296183, 32814053]; GSN (IntAct) [PMID 32814053]; H4C1 (BioGRID) [PMID 30804502]; H4C11 (BioGRID) [PMID 30804502]; H4C12 (BioGRID) [PMID 30804502]; H4C13 (BioGRID) [PMID 30804502]; H4C14 (BioGRID) [PMID 30804502]; H4C15 (BioGRID) [PMID 30804502]; H4C16 (BioGRID) [PMID 30804502]; H4C2 (BioGRID) [PMID 30804502]; H4C3 (BioGRID) [PMID 30804502]; H4C4 (BioGRID) [PMID 30804502]; H4C5 (BioGRID) [PMID 30804502]; H4C6 (BioGRID) [PMID 30804502]; H4C8 (BioGRID) [PMID 30804502]; H4C9 (BioGRID) [PMID 30804502]; HAUS3 (IntAct/BioGRID) [PMID 32296183]; HDAC1 (IntAct/BioGRID) [PMID 21258344, 23752268, 26496610, 28514442, 33961781, 34709266 and 2 more]; HDAC2 (IntAct/BioGRID) [PMID 21258344, 23752268, 24981860, 26949739, 35271311, 35831314]; HDAC3 (IntAct/BioGRID) [PMID 23752268]; HMBOX1 (IntAct/BioGRID) [PMID 32296183].
RCOR3 interacts with HMG20A (IntAct/BioGRID) [PMID 26496610, 28514442, 33961781, 35831314]; HMG20B (IntAct/BioGRID) [PMID 26186194, 28514442, 33961781, 35831314]; HNF4A (IntAct/BioGRID) [PMID 35140242]; HNRNPL (BioGRID) [PMID 28611215]; HOOK2 (IntAct/BioGRID) [PMID 32296183]; HRAS (IntAct) [PMID 32814053]; HSF2BP (IntAct/BioGRID) [PMID 32296183]; HSPA1A (BioGRID) [PMID 35831314]; HSPA1B (BioGRID) [PMID 35831314]; HSPA7 (BioGRID) [PMID 35831314]; ICA1L (IntAct/BioGRID) [PMID 32296183]; IKZF3 (IntAct/BioGRID) [PMID 21516116, 25416956]; ING5 (IntAct/BioGRID) [PMID 32296183]; ISY1 (IntAct/BioGRID) [PMID 32296183]; KDM1A (IntAct/BioGRID) [PMID 21258344, 23455924, 24981860, 26344197, 32296183, 34079125 and 2 more]; KIF14 (BioGRID) [PMID 31586073]; KIF1B (IntAct) [PMID 32814053]; KLF12 (IntAct/BioGRID) [PMID 35140242]; KLF3 (IntAct/BioGRID) [PMID 35140242]; KRT15 (IntAct/BioGRID/HPRD) [PMID 16189514, 25416956, 32296183]; KRT18 (IntAct/BioGRID) [PMID 32296183]; KRT19 (IntAct/BioGRID) [PMID 32296183]; KRT24 (IntAct/BioGRID) [PMID 32296183]; KRT27 (IntAct/BioGRID) [PMID 32296183]; KRT31 (IntAct/BioGRID) [PMID 25416956, 32296183].
RCOR3 interacts with KRT40 (IntAct/BioGRID) [PMID 25416956]; KRT75 (IntAct/BioGRID) [PMID 32296183]; L3MBTL3 (BioGRID) [PMID 24981860]; LCA5 (IntAct/BioGRID) [PMID 25416956, 32296183]; LHX3 (IntAct/BioGRID) [PMID 32296183]; LLGL2 (IntAct/BioGRID) [PMID 28514442, 33961781]; LTF (BioGRID) [PMID 24981860]; LUZP4 (IntAct/BioGRID) [PMID 25416956]; LZTS2 (IntAct/BioGRID) [PMID 25416956]; MAGEA1 (IntAct/BioGRID) [PMID 26186194, 28514442, 33961781]; MAGEA6 (IntAct/BioGRID) [PMID 25416956, 32296183]; MCC (IntAct/BioGRID) [PMID 32296183]; MESD (IntAct/BioGRID) [PMID 32296183]; MID2 (IntAct/BioGRID) [PMID 25416956, 32296183]; MIPOL1 (IntAct/BioGRID) [PMID 25416956]; MOB3C (BioGRID) [PMID 37536630]; MTA3 (BioGRID) [PMID 21258344]; MTUS2 (IntAct/BioGRID) [PMID 30886144, 32296183]; MVP (IntAct/BioGRID) [PMID 28514442, 33961781]; MXD3 (IntAct/BioGRID) [PMID 28514442, 33961781]; MYC (IntAct/BioGRID) [PMID 21150319]; NDUFB7 (IntAct/BioGRID) [PMID 32296183]; NECAB2 (IntAct/BioGRID/HPRD) [PMID 16189514, 25416956, 32296183]; NEFL (IntAct) [PMID 32814053]; NEK4 (IntAct/BioGRID) [PMID 25798074].
RCOR3 interacts with NFIB (IntAct/BioGRID) [PMID 35140242]; NFIC (IntAct/BioGRID) [PMID 35140242]; NINL (IntAct/BioGRID) [PMID 16189514, 25416956]; NOL4 (BioGRID) [PMID 33961781]; NR3C1 (BioGRID) [PMID 31182584]; NRDE2 (IntAct/BioGRID) [PMID 32296183]; NUTM1 (BioGRID) [PMID 32296183]; OVOL2 (BioGRID) [PMID 33961781]; PAX6 (IntAct/BioGRID) [PMID 35140242]; PAX7 (IntAct/BioGRID) [PMID 35140242]; PCK2 (IntAct/BioGRID) [PMID 28514442, 33961781]; PDGFRL (BioGRID) [PMID 33961781]; PHF13 (BioGRID) [PMID 24981860]; PHF19 (IntAct/BioGRID) [PMID 32296183]; PHF21A (BioGRID) [PMID 34709266]; PHF21B (IntAct/BioGRID) [PMID 24981860, 26871637]; PHIP (BioGRID) [PMID 31753913]; PIH1D1 (IntAct/BioGRID) [PMID 32296183]; PRDM1 (IntAct/BioGRID) [PMID 35140242]; PRDM14 (IntAct/BioGRID) [PMID 25416956]; PRNP (BioGRID) [PMID 36543142]; PRPS1 (IntAct) [PMID 32814053]; PTTG2 (IntAct/BioGRID) [PMID 32296183]; RANBP9 (BioGRID) [PMID 34383978]; RBPJ (BioGRID) [PMID 36129980].
RCOR3 interacts with RCOR1 (BioGRID) [PMID 24981860, 33961781, 34709266, 35831314]; RREB1 (BioGRID) [PMID 35831314]; SAMD1 (BioGRID) [PMID 24981860]; SFMBT1 (IntAct/BioGRID) [PMID 24981860, 27705803]; SMG7 (BioGRID) [PMID 29395067]; SNAI1 (IntAct/BioGRID) [PMID 26186194, 28514442, 33961781]; SNRNP35 (HPRD) [PMID 16189514]; SOCS6 (BioGRID) [PMID 28883622]; SOX2 (IntAct/BioGRID) [PMID 35140242]; SOX5 (IntAct/BioGRID) [PMID 35140242]; SOX6 (IntAct/BioGRID) [PMID 35140242]; SP100 (BioGRID) [PMID 31753913]; SP7 (IntAct/BioGRID) [PMID 35140242]; SPRED1 (IntAct) [PMID 32814053]; STN1 (IntAct/BioGRID) [PMID 32296183]; SUMO2 (BioGRID) [PMID 19394292]; SUPT5H (BioGRID) [PMID 29395067]; SUZ12 (BioGRID) [PMID 27634302]; TBXT (IntAct/BioGRID) [PMID 35140242]; TEAD1 (IntAct/BioGRID) [PMID 35140242]; TEX19 (BioGRID) [PMID 33961781]; TFIP11 (IntAct/BioGRID) [PMID 25416956]; TLX1 (IntAct/BioGRID) [PMID 35140242]; TLX3 (IntAct/BioGRID) [PMID 35140242]; TPM3 (BioGRID) [PMID 33961781].
RCOR3 interacts with TRAF1 (IntAct/BioGRID) [PMID 32296183]; TRAF2 (IntAct/BioGRID) [PMID 21516116, 25416956]; TRIM27 (IntAct/BioGRID) [PMID 25416956]; TRIM42 (IntAct/BioGRID) [PMID 25416956]; TRIM54 (IntAct/BioGRID) [PMID 25416956, 32296183]; TSGA10 (IntAct/BioGRID) [PMID 25416956]; TULP3 (IntAct/BioGRID) [PMID 23414517]; TXLNA (IntAct/BioGRID) [PMID 25416956]; USHBP1 (IntAct/BioGRID) [PMID 32296183]; VAX1 (IntAct/BioGRID) [PMID 32296183]; VPS33A (BioGRID) [PMID 29778605]; WFS1 (IntAct) [PMID 32814053]; YWHAQ (IntAct/BioGRID) [PMID 21988832]; ZMYM2 (BioGRID) [PMID 32891193, 33961781, 35831314]; ZMYM3 (BioGRID) [PMID 28242625]; ZMYND8 (BioGRID) [PMID 31753913]; ZNF174 (BioGRID) [PMID 33961781]; ZNF202 (IntAct/BioGRID) [PMID 28514442]; ZNF217 (BioGRID) [PMID 27684187, 35831314]; ZNF383 (IntAct/BioGRID) [PMID 32296183]; ZNF688 (IntAct/BioGRID) [PMID 32296183]; ZNF785 (BioGRID) [PMID 32296183]; ZSCAN5A (IntAct/BioGRID) [PMID 28514442, 33961781].
RCOR3 is in a complex with CBX4 (CORUM) [PMID 12700765]; CDYL (CORUM) [PMID 12700765]; CTBP1 (CORUM) [PMID 12700765, 16140033]; CTBP2 (CORUM) [PMID 12700765]; EHMT1 (CORUM) [PMID 12700765]; EHMT2 (CORUM) [PMID 12700765]; HDAC1 (CORUM) [PMID 12700765, 16140033]; HDAC2 (CORUM) [PMID 12700765]; HMG20A (CORUM) [PMID 16140033]; HMG20B (CORUM) [PMID 16140033]; HSPA1A (CORUM) [PMID 16140033]; HSPA1B (CORUM) [PMID 16140033]; KDM1A (CORUM) [PMID 12700765, 16140033]; LCOR (CORUM) [PMID 12700765]; PHF21A (CORUM) [PMID 16140033]; PHF21B (CORUM) [PMID 16140033]; RCOR1 (CORUM) [PMID 12700765, 16140033]; RREB1 (CORUM) [PMID 12700765, 16140033]; ZEB1 (CORUM) [PMID 12700765]; ZEB2 (CORUM) [PMID 12700765]; ZMYM2 (CORUM) [PMID 16140033]; ZNF217 (CORUM) [PMID 12700765, 16140033]; ZNF516 (CORUM) [PMID 12700765].